DNA N6-methyladenine demethylase activity
Mus musculus, Gene Ontology annotations

Catalysis of the reaction: 2-oxoglutarate + an N6-methyl-2'-deoxyadenosine in DNA + O2 = a 2'-deoxyadenosine in DNA + CO2 + formaldehyde + succinate.

Identifier: GO:0141131
Synonyms: DNA N(6)-methyladenine demethylase activity
Parent terms: is a 2-oxoglutarate-dependent dioxygenase activity; is a DNA demethylase activity
Aspect: molecular function
Evidence codes: EXP inferred from experiment; IEA electronic annotation; ISO sequence orthology

Genes annotated directly (2):
- Alkbh1 (alkB homolog 1, histone H2A dioxygenase): enables, IEA; ISO
- Alkbh4 (alkB homolog 4, lysine demethylase): enables, EXP PMID:30982744
